Disease: Meckel syndrome 14
Species: Xenopus tropicalis
Database: Alliance of Genome Resources disease annotations
Description: A Meckel syndrome that has material basis in homozygous or compound heterozygous mutation in the TXNDC15 gene on chromosome 5q31.
Identifier: DOID:0070703
Synonyms: MKS14; TXNDC15-RELATED CONDITION
Parent terms: is a autosomal recessive disease; is a Meckel syndrome
Evidence codes: IEA electronic annotation

Associated genes (1):
- txndc15 (thioredoxin domain containing 15): implicated via orthology, IEA based on TXNDC15 (Hsa)
